# haloperidol

Organism: Homo sapiens
Source: DSigDB
Evidence: ChEMBL activity

Targets (6):
- DRD2 (dopamine receptor D2)
- MTOR (mechanistic target of rapamycin kinase): Potency 23280.9 nM
- CYP2D6 (cytochrome P450 family 2 subfamily D member 6 (gene/pseudogene)): AC50 5011.87 nM; AC50 6309.57 nM; Potency 15848.9 nM; Potency 5011.9 nM
- CYP3A4 (cytochrome P450 family 3 subfamily A member 4): Potency 3162.3 nM
- SIGMAR1 (sigma receptor chaperone 1)
- DRD1 (dopamine receptor D1): Potency 22387.2 nM; Potency 446.7 nM
